17322061
Mus musculus, miEAA, miRBase Pubmed precursor

microRNAs (3):
- mmu-mir-376a
- mmu-mir-376b
- mmu-mir-376c
